Organism: Homo sapiens
Source: Harmonizome dataset GO Biological Process Annotations 2023
Set type: biological process
Association: gene-biological process associations from curated gene annotations
Measurement: association by literature curation

Genes (23):
- ERBB4 (erb-b2 receptor tyrosine kinase 4)
- NOTCH4 (notch receptor 4)
- APLN (apelin)
- TGFB3 (transforming growth factor beta 3)
- TBX3 (T-box transcription factor 3)
- WNT7B (Wnt family member 7B)
- WNT3 (Wnt family member 3)
- OXTR (oxytocin receptor)
- JAK2 (Janus kinase 2)
- PRL (prolactin)
- CRIPTO (cripto, EGF-CFC family member)
- NRG1 (neuregulin 1)
- VEGFA (vascular endothelial growth factor A)
- CAV1 (caveolin 1)
- FOXB1 (forkhead box B1)
- WNT2 (Wnt family member 2)
- ZBTB7B (zinc finger and BTB domain containing 7B)
- CSN3 (casein kappa)
- ARHGAP35 (Rho GTPase activating protein 35)
- WNT4 (Wnt family member 4)
- CSN2 (casein beta)
- GLI2 (GLI family zinc finger 2)
- GPAT4 (glycerol-3-phosphate acyltransferase 4)

Set: mammary gland development
The process whose specific outcome is the progression of the mammary gland over time, from its formation to the mature structure. The mammary gland is a large compound sebaceous gland that in female mammals is modified to secrete milk. Its development starts with the formation of the mammary line and ends as the mature gland cycles between nursing and weaning stages. (Gene Ontology, GO_0030879)
Link: http://amigo.geneontology.org/amigo/term/GO_0030879
